Organism: Homo sapiens
Source: DoRothEA
Confidence scale: A (highest, curated) to E (lowest, predicted from motifs or co-expression)

Confidence C, positive mode of regulation (22):
CIRBP ECE1 ETV6 GATAD2B MAD1L1 MSH6 MTFR2 NAA25 PARN PTMA RBM15 RFFL RPL6 SLC1A4 SQSTM1 SRSF7 TANGO2 TCF3 TGIF1 USP48 ZC3H4 ZNF276

Transcription factor: ZBED1 (zinc finger BED-type containing 1)
